Organism: Rattus norvegicus
Source: Gene Ontology annotations
Aspect: molecular function
Evidence codes: IEA electronic annotation; ISO sequence orthology; ISS sequence or structural similarity

Genes annotated directly (4):
- Lpcat3 (lysophosphatidylcholine acyltransferase 3): enables, ISS; IEA; ISO
- Lpcat4 (lysophosphatidylcholine acyltransferase 4): enables, ISO
- Mboat1: enables, IEA; ISO
- Mboat2: enables, ISS; IEA; ISO

GO term: 1-acylglycerophosphoethanolamine O-acyltransferase activity
Catalysis of the reaction: a 1-acyl-sn-glycero-3-phosphoethanolamine + an acyl-CoA = a 1,2-diacyl-sn-glycero-3-phosphoethanolamine + CoA.
Identifier: GO:0106262
Parent terms: is a acyltransferase activity, transferring groups other than amino-acyl groups
